ZNF606 (zinc finger protein 606)
Homo sapiens, ChEA3 tissue library, prostate

Content: genes co-expressed with the factor in samples of this tissue

Co-expressed genes (300):
ZNF528, DPY19L3, ZNF776, ZNF780B, ZNF91, ZNF708, ZNF737, ZKSCAN1, ZNF417, RELCH, ZNF493, ZNF790, MRTFB, ZNF587, ZNF320, ZNF33B, TXLNGY, ZNF586, ZNF841, LONP2, GK5, ZNF587B, ZNF552, ZFP14, ZNF667,
ZNF431, ZNF507, ZNF677, SYNRG, UBN2, ZNF264, CHD6, TET2, WDFY3, DDX17, TTC3, ZNF43, ZNF577, ZNF814, ZNF280D, ZNF418, ADGRV1, ZNF470, MSI2, POLI, GRK3, MBD5, TNRC6B, SBF2, ZNF808,
EPC1, ZNF549, TAB3, ZNF875, USF3, AFF1, ZNF649, ZNF429, BLTP1, ZNF559, KRABD5, PIAS2, RP11-124L9.2, RALGAPA1, UTRN, PCMTD1, ARID1B, ZNF233, ZNF253, ZBTB37, ZNF432, ZNF721, ZNF559-ZNF177, ARFGEF3, SHPRH,
ZNF568, ZNF880, PHC3, DOP1B, ZNF780A, NAIP, ZNF224, CTD-2245F17.3, AC074141.3, RP11-1023L17.1, BRWD1, SPG11, GCC2, CFAP70, HOOK3, PCCA, MDM4, PDE3B, ATP8A1, ZNF226, MPDZ, MAML3, ZNF84, FBXO25, ZNF765,
ZNF141, SMAD4, ZNF506, COBLL1, ARHGEF38, ZNF33A, ZNF621, NKTR, SECISBP2L, OGT, SMAD2, BICD1, RP11-274B21.1, NFAT5, ALG13, MED28, FARP1, ASH1L, ZNF529, SLX4IP, KDM5D, LONRF2, FAM111A, ARHGAP12, MON2,
ZNF671, MCF2L, INO80D, MAGI1, MAPKAPK5, PIKFYVE, HERC2P9, CBFA2T2, PPM1H, RC3H1, ZNF585A, UTY, FBXL20, SCAI, ZNF562, ZNF439, USP9Y, VPS13C, ZDHHC21, SMG1, ATG2B, RBM47, RALGPS1, N4BP2L2, PCDHGA8,
PATJ, TIGD1, PLEKHM3, ZNF268, CCDC125, ABCA5, HOMER2, CPLANE1, NHLRC2, SENP6, NOTCH2NLA, KMT2C, KANSL1, AGO3, N4BP2, DOP1A, ZNF407, GOLGB1, ZNF782, ZNF773, ZNF772, INTS6, POU5F2, ZNF462, RGPD6,
RP11-188C12.2, CCSER1, GARRE1, PFN1P2, MPV17L, USP34, PARP11, RALGAPA2, SYNJ2BP, ATF7IP, PHF12, ZNF445, DENND11, RP11-226E21.4, LATS1, BRAF, TVP23C, ZNF321P, ZNF891, NFIB, RBM12B, RGPD5, SCAF8, ARHGAP32, TULP4,
ZNF793, MTMR10, BMS1P1, ACADSB, ARL17B, ZNF704, PTGR3, GUSBP2, SLC25A27, PCF11, ZNF613, PLEKHA5, TBCK, ZNF350, ZNF160, RBL2, MYSM1, FAM241A, ARID2, MYO9A, SECISBP2, RANBP2, ENOSF1, AC092881.1, ATP11B,
BBIP1, LPP, ZNF844, PBOV1, ZMAT1, NPIPB4, AVL9, ZNF254, HECTD4, CFLAR, B4GALNT2, NAALADL2, ERVW-1, CLASP2, NBPF9, NEDD4L, FGF13, ZNF189, ALMS1, NOPCHAP1, TCTN1, ZFP30, LIG3, ZNF283, NBEA,
CLK3, C12orf76, PHF21B, APPL2, CCDC186, ELK4, ZNF334, HERC1, GUCY1A1, SMG1P3, CATSPER2, AAK1, SPDYE16, LRP2BP, SH3RF1, ZNF181, ZNF548, GARNL3, TPM3P9, SSBP2, ZNF440, CPNE4, FBXL4, SORBS2, ZNF451,
CSPG4P12, FSIP2, NPHP3, RPAP2, BIRC6, ZNF333, ATAD2B, SMG1P1, ZNF382, WDR27, DIP2A, HLA-DQA1, KMT5B, ZNF426, DIP2C-AS1, ESRRG, FMN1, RASEF, SLC60A2, ZNF483, PPP1R9A, ICA1L, LRCH3, DCAF16, ZNF274
